Gene set: thioesterase binding
Species: Homo sapiens
Database: Harmonizome dataset GO Molecular Function Annotations 2023
Description: Interacting selectively and non-covalently with any thioesterase enzyme. (Gene Ontology, GO_0031996)
Link: http://amigo.geneontology.org/amigo/term/GO:0031996
Set type: molecular function
Association: gene-molecular function associations from curated gene annotations
Measurement: association by literature curation

Genes (10):
ADRA2A, ARF6, CDC42, HAUS7, RAC1, TRAF1, TRAF2, TRAF3, TRAF4, TRAF5
